Phenotype: Jaw claudication
Species: Homo sapiens
Database: Human Phenotype Ontology gene annotations
Description: Pain in the jaw or ear induced by chewing or otherwise moving the jaw.
Identifier: HP:0030164
Synonyms: Jaw pain while chewing
Parent terms: is a Abnormal arterial physiology

Genes with this phenotype in their diseases (5):
- P4HA2 (prolyl 4-hydroxylase subunit alpha 2): Giant cell arteritis (ORPHA:397, frequent)
- HLA-DRB1 (major histocompatibility complex, class II, DR beta 1): Giant cell arteritis (ORPHA:397, frequent)
- PTPN22 (protein tyrosine phosphatase non-receptor type 22): Giant cell arteritis (ORPHA:397, frequent)
- HLA-B (major histocompatibility complex, class I, B): Giant cell arteritis (ORPHA:397, frequent)
- SAA1 (serum amyloid A1): AA amyloidosis (ORPHA:85445, occasional)
